# Tonsil-L1-Innate Lymphoid

Organism: Homo sapiens
Source: Enrichr library Azimuth 2023
Set type: marker genes of a cell type
Resource: https://azimuth.hubmapconsortium.org/

Genes (9):
KRT86, SH2D1B, XCL1, TNFSF11, NCR1, LIF, RORC, SLC4A10, IL23R
